cellular detoxification of copper ion
Macaca mulatta, Gene Ontology annotations

Any process that reduces or removes the toxicity of copper ions in a cell. These include transport of copper cations away from sensitive areas and to compartments or complexes whose purpose is sequestration.

Identifier: GO:1990880
Parent terms: is a detoxification of copper ion; is a cellular detoxification of metal ion; part of cellular response to copper ion
Aspect: biological process
Evidence codes: IEA electronic annotation

Genes annotated directly (1):
- ATP7B (ATPase copper transporting beta): involved in, IEA
